Structure: adult ventral nerve cord cell body rind
Species: Drosophila melanogaster
Database: Alliance of Genome Resources curated wild-type expression
Description: Superficial layer of the adult ventral nerve cord, composed of glia and the cell bodies of neurons (soma).
Identifier: FBbt:00111082
Synonyms: adult thoracico-abdominal ganglion cell body rind; adult thoracico-abdominal ganglion cortex; adult ventral nervous system cell body rind; adult ventral nervous system cortex; adult VNC cell body rind; adult VNC cortex
Parent terms: is a cell body rind of adult central nervous system; part of adult ventral nerve cord

Genes expressed here (1):
- Orcokinin (orcokinin): (adult stage, RNA in situ) PMID:25600008; (adult stage, in situ reporter) PMID:25600008; 1 more
